AC1LEORR TTD 00001514
Homo sapiens, Enrichr library DSigDB

Set type: genes related to a drug: targets, kinase assay hits, perturbation signatures and literature links
Resource: http://tanlab.ucdenver.edu/DSigDB/DSigDBv1.0/

Genes (19):
APLNR BAZ2B CCR6 DRD3 GMNN GRK2 IL1B KDM4A MDM2 MDM4 NFE2L2 NOD1 NOD2 OPRK1 RBBP8 RELA SIX1 SMAD3 TDP1
